# PMC6189100-41467 2018 6739 MOESM6 ESM.xlsx-Feuil1-Supplementary Data 3 Down-regulated mRNA Identified In RNAseq

Organism: Homo sapiens
Source: Enrichr library Rummagene signatures
Set type: gene sets mined from supplementary tables of open-access papers
Resource: https://rummagene.com/

Labelled down (581):
ABCA3, ABCC1, ABLIM1, ACAP3, ACTB, ACTG1, ACTN1, ADAM21, ADAMTS17, ADCY6, ADCY9, ADGRD1, AGRN, AHDC1, AHNAK, AHNAK2, AKAP12, AKR1B1, ALPK3, AMOT, AMOTL2, ANKRD1, ANKS1A, ANPEP, ANXA1,
APBA1, APCS, APH1B, ARFGEF3, ARHGAP44, ARHGEF17, ARHGEF37, ARID5B, ATF3, ATF7, ATN1, ATOH8, ATP2B2, ATP2B4, ATP8B2, ATP9A, BBS7, BCAM, BCAT2, BCL9L, BICC1, BIRC3, BMP1, BMP2, BMP8A,
BMP8B, BSN, C1R, C3, C4A, C4B, C4B_2, C6, CA12, CADM4, CASTOR2, CASTOR3P, CASZ1, CAVIN1, CCDC120, CCDC13, CCDC149, CCL20, CCN1, CCN2, CCND1, CD24, CD276, CD44, CD74,
CDA, CDAN1, CDC42BPB, CDC42EP1, CDH11, CDHR2, CDHR5, CDK18, CDKN2A, CDKN2B, CDSN, CELSR1, CELSR2, CFB, CGN, CHD7, CHI3L1, CHPF, CHRNB1, CIB2, CIC, CITED4, CKB, CLDN1, CLDN9,
CLIP3, CLSTN1, CLSTN3, CMPK2, CNN2, CNNM1, CNOT12, CNTNAP1, COL18A1, COL4A2, COL5A3, COL6A1, COL7A1, COLGALT1, CREB5, CRIM1, CROCC, CSF1, CSRNP1, CSRP1, CTSA, CTSK, CTSZ, CX3CL1, CXCL1,
CXCL2, CXCL3, CYB5R3, CYBRD1, CYP2E1, CYTH3, DAGLA, DAPK3, DBN1, DBNDD1, DDX11, DDX11L8, DDX12P, DENND6B, DGCR2, DGKD, DKK3, DLG3, DLG5, DNAAF9, DOCK6, DRAM1, DRC4, DSG2, DUSP1,
DUSP5, ECM1, EEF2K, EGFR, EHD1, EHD2, EHD4, ELFN1, ENGASE, ENTPD2, EP300, EPHA2, EPOP, EPPK1, ETS1, ETS2, ETV6, EVC, EXT1, FADS3, FAM171A1, FAT1, FBN1, FGA, FGB,
FGD5, FGFRL1, FGG, FGL1, FILIP1L, FKBP9, FLNA, FLOT2, FMNL2, FMOD, FOSL2, FOXA2, FOXRED2, FSCN1, FSTL1, FYCO1, G6PD, GALNT2, GALNT7, GBP1, GBP2, GBP3, GCNT4, GDPD5, GIT1,
GIT2, GLIPR2, GNAO1, GNG7, GPC1, GRB2, GREB1, GYS1, H6PD, HABP2, HAMP, HDAC7, HEG1, HELZ2, HID1, HK1, HP, HPR, HSPB1, HSPB8, HSPG2, HTT, ICAM1, ID1, ID3,
IDS, IFITM2, IFITM3, IGF2, IGF2R, IGFBP4, IL18, IL1R1, IL27RA, INPP4A, IQGAP1, IRF9, ISG15, ITGA2, ITGA3, ITGA5, ITGB3, JAG1, JUN, JUNB, KCND1, KIAA1549, KIF5C, KIF7, KIFC2,
KLF6, KLHDC8B, KLHL29, KLHL31, KLHL4, KLRD1, KMT2B, KMT2E, KRT19, KRT7, LAMA3, LAMA5, LAMB2, LAMC1, LAMC2, LATS2, LBH, LBP, LCOR, LEAP2, LGALS1, LGALS3BP, LGALSL, LIPH, LNX2,
LPCAT1, LRFN3, LRP1, LRP10, LRRC14, LRRC3, LRRC66, LRRC8A, LZTR1, LZTS3, MAD1L1, MAN2B2, MAP1B, MAP1S, MAP2, MAP4, MAP9, MAPK8IP1, MAPK8IP2, MARCKSL1, MB21D2, MCAM, MDGA1, MED9, MEGF9,
MELTF, MFGE8, MFSD2A, MGLL, MICAL2, MICAL3, MIDN, MLLT6, MMP14, MMP24, MOB3A, MROH6, MRTFB, MSH2, MSN, MTCL2, MUC3A, MUC3B, MX1, MX2, MYH9, MYLK, MYO1D, MYO7A, MYOF,
MYRF, NABP1, NACC2, NALF2, NATD1, NAV1, NCKAP5L, NCOR2, NCS1, NEBL, NECTIN1, NEDD9, NEK6, NFASC, NFKBIZ, NIBAN2, NID1, NNMT, NOTCH2, NPAS2, NPR1, NPR2, NPTXR, NRBP2, NTN1,
NTN4, NUCB1, NUP210, NYNRIN, OAS2, OAS3, OASL, OBSL1, OSMR, OXCT1, P2RX7, P3H3, P4HB, PACS1, PAG1, PALLD, PAM, PDLIM1, PDZK1IP1, PEAK1, PEG10, PFKP, PGM2L1, PHLDA1, PHLDA2,
PIAS3, PIEZO1, PIK3R2, PIP5K1C, PKD1, PKM, PLA2G2A, PLA2G4C, PLBD2, PLCE1, PLCG1, PLEC, PLEKHM1, PLIN5, PLK3, PLOD1, PLOD2, PLP2, PLXNA1, PLXNA3, PLXND1, PNMA1, PNRC1, PODXL, PODXL2,
PPL, PPP1R15A, PPP1R1A, PPP2R5B, PRKAA2, PRR15L, PRRC2A, PTBP1, PTDSS2, PTPN14, PTPRS, PUF60, PXN, QPCT, QSOX1, RAB11FIP5, RAB22A, RAI1, RANGAP1, RASAL2, RASD1, RBM6, RBMS2, RGS14, RHBDF1,
RHBDF2, RHOQ, RNF144A, RNF157, RNF213, RPS6KA4, RRAD, RRAS, RSAD2, RUSC2, S100A11, S100A6, SAA1, SAA2, SACK1H, SAMD4A, SAMD9L, SCARA3, SCRIB, SCRN1, SDC3, SEC31B, SELENON, SERPINA11, SERPING1,
SEZ6L2, SFN, SH3PXD2B, SHC2, SHROOM1, SIPA1L3, SLC12A7, SLC16A12, SLC20A1, SLC25A23, SLC25A29, SLC2A1, SLC35C1, SLC35F6, SLC41A1, SLC44A2, SLC6A6, SLC6A8, SLC9A1, SLFN5, SMPDL3B, SMTN, SNPH, SOCS3, SOD2,
SOWAHA, SOX13, SOX4, SP2, SPNS2, SPON1, SPSB1, SPTB, SRGAP1, SRGAP2, SRPX2, SRRM2, SSH1, SSH3, ST14, STAT3, STK10, STK39, STRIP1, STX3, STXBP1, SUSD1, SYNE2, TACSTD2, TANC2,
TAPBP, TAX1BP3, TCEAL9, TENM3, TENT5B, TFE3, TFPI, TFR2, TGFBR2, TGM2, THBS1, TIAM1, TIMP1, TIMP2, TIMP3, TJP2, TLCD2, TLN1, TMEM131, TMEM139, TMEM151A, TMEM176A, TMEM178B, TMEM184A, TMEM184B,
TMEM94, TMOD2, TMSB10, TNFAIP1, TNFAIP2, TNFRSF12A, TNFRSF1A, TNFRSF21, TNFSF13, TNFSF14, TNPO2, TNRC18, TNS1, TOB2, TPM2, TPM4, TPPP, TPRN, TRAM2, TRIB1, TRIM14, TRIM47, TRIM69, TRIM8, TRIO,
TRNP1, TSPAN15, TTC9, TTYH3, TUBGCP6, TUSC3, TXNIP, UBALD2, UBAP2, UBASH3B, UBD, UBR4, UNC13D, UNC5CL, UPF1, VASH1, VIM, VSIG10, VSTM2L, VSTM4, WHR1, WWC1, YBX3, ZBTB20, ZC3H12A,
ZC3H3, ZFP36, ZFP36L1, ZNF704, ZSWIM5, ZYX

Study: PMC6189100
